monoatomic cation homeostasis
Sus scrofa, Gene Ontology annotations

Any process involved in the maintenance of an internal steady state of monoatomic cations within an organism or cell. Monatomic cations (also called simple cations) are cations consisting of exactly one atom.

Identifier: GO:0055080
Parent terms: is a monoatomic ion homeostasis
Child terms with annotated genes: regulation of pH (56); magnesium ion homeostasis (9); intracellular monoatomic cation homeostasis (280); copper ion homeostasis (7); manganese ion homeostasis (2); calcium ion homeostasis (141); potassium ion homeostasis (15); sodium ion homeostasis (21); multicellular organismal-level iron ion homeostasis (8)
Aspect: biological process
Further genes annotated only to more specific terms: 313
Evidence codes: IEA electronic annotation

Genes annotated directly (3):
- FBXL5 (F-box and leucine rich repeat protein 5): involved in, IEA
- HAMP (hepcidin antimicrobial peptide): involved in, IEA
- WNK1 (WNK lysine deficient protein kinase 1): involved in, IEA
